Organism: Caenorhabditis elegans
Source: Gene Ontology annotations
Aspect: biological process
Evidence codes: IDA direct assay; IEA electronic annotation

Genes annotated directly (2):
- lat-1 (Latrophilin-like protein 1): involved in, IDA PMID:22938866; IEA
- lat-2 (Latrophilin-like protein LAT-2): involved in, IDA PMID:22938866; IEA

GO term: self proteolysis
The hydrolysis of proteins into smaller polypeptides and/or amino acids by cleavage of their own peptide bonds.
Identifier: GO:0097264
Synonyms: self-proteolysis
Parent terms: is a proteolysis
